Organism: Homo sapiens
Source: miEAA, NPInter mature

microRNAs (4):
hsa-miR-296-3p, hsa-miR-370-3p, hsa-miR-493-5p, hsa-miR-6088

microRNA set: C17orf49
